# hsa-miR-24-3p (part 3 of 3)

Organism: Homo sapiens
Source: DIANA-TarBase v9

Targets supported by Microarrays, continued:
- EXOSC3 (exosome component 3)
- STK10 (serine/threonine kinase 10)
- RRP1B (ribosomal RNA processing 1B)
- ZMYND19 (zinc finger MYND-type containing 19)
- ATAD3A (ATPase family AAA domain containing 3A)
- UNG (uracil DNA glycosylase)
- MRPL27 (mitochondrial ribosomal protein L27)
- ACD (ACD shelterin complex subunit and telomerase recruitment factor)
- CCL2 (C-C motif chemokine ligand 2)
- IQCB1 (IQ motif containing B1)
- HYAL1 (hyaluronidase 1)
- EXOSC6 (exosome component 6)
- NUBPL (NUBP iron-sulfur cluster assembly factor, mitochondrial)
- COX15 (cytochrome c oxidase assembly factor COX15)
- FAH (fumarylacetoacetate hydrolase)
- PRIM1 (DNA primase subunit 1)
- ARL1 (ARF like GTPase 1)
- NASP (nuclear autoantigenic sperm protein)
- TCEA3 (transcription elongation factor A3)
- ABCB10 (ATP binding cassette subfamily B member 10)
- MARCHF8 (membrane associated ring-CH-type finger 8)
- DTL (denticleless E3 ubiquitin protein ligase adapter)
- COMMD9 (COMM domain containing 9)
- RPL7L1 (ribosomal protein L7 like 1)
- COA3 (cytochrome c oxidase assembly factor 3)
- TBC1D22B (TBC1 domain family member 22B)
- INTS9 (integrator complex subunit 9)
- DUSP18 (dual specificity phosphatase 18)
- SCAMP4 (secretory carrier membrane protein 4)
- MED22 (mediator complex subunit 22)
- TOMM22 (translocase of outer mitochondrial membrane 22)
- HSF2 (heat shock transcription factor 2)
- CCDC59 (coiled-coil domain containing 59)
- TRAF7 (TNF receptor associated factor 7)
- CYP20A1 (cytochrome P450 family 20 subfamily A member 1)
- FBXO9 (F-box protein 9)
- FOXQ1 (forkhead box Q1)
- NAE1 (NEDD8 activating enzyme E1 subunit 1)
- RCE1 (Ras converting CAAX endopeptidase 1)
- ALG5 (ALG5 dolichyl-phosphate beta-glucosyltransferase)
- CHFR (checkpoint with forkhead and ring finger domains)
- PHOSPHO2 (phosphatase, orphan 2)
- DSC2 (desmocollin 2)
- SLC11A2 (solute carrier family 11 member 2)
- PSTPIP2 (proline-serine-threonine phosphatase interacting protein 2)
- PPM1F (protein phosphatase, Mg2+/Mn2+ dependent 1F)
- SLC2A3 (solute carrier family 2 member 3)
- NETO2 (neuropilin and tolloid like 2)
- AKAP7 (A-kinase anchoring protein 7)
- FBXO34 (F-box protein 34)
- RHOT2 (ras homolog family member T2)
- UBE2C (ubiquitin conjugating enzyme E2 C)
- DCAF4 (DDB1 and CUL4 associated factor 4)
- TDRP (testis development related protein)
- CMTM3 (CKLF like MARVEL transmembrane domain containing 3)
- IL1R1 (interleukin 1 receptor type 1)
- LARS2 (leucyl-tRNA synthetase 2, mitochondrial)
- TNPO3 (transportin 3)
- NFKBIZ (NFKB inhibitor zeta)
- TYMSOS (TYMS opposite strand RNA)
- NR0B2 (nuclear receptor subfamily 0 group B member 2)
- CSK (C-terminal Src kinase)
- S100P (S100 calcium binding protein P)
- CSNK1G1 (casein kinase 1 gamma 1)
- CDCP1 (CUB domain containing protein 1)
- NME4 (NME/NM23 nucleoside diphosphate kinase 4)
- VGLL3 (vestigial like family member 3)
- NAPSB (napsin B aspartic peptidase (pseudogene))
- SLC7A2 (solute carrier family 7 member 2)
- AK3 (adenylate kinase 3)
- PTHLH (parathyroid hormone like hormone)
- SERGEF (secretion regulating guanine nucleotide exchange factor)
- MRPS24 (mitochondrial ribosomal protein S24)
- VTI1A (vesicle transport through interaction with t-SNAREs 1A)
- SULT2A1 (sulfotransferase family 2A member 1)
- EXOSC8 (exosome component 8)
- TUBGCP2 (tubulin gamma complex component 2)
- SNRPB2 (small nuclear ribonucleoprotein polypeptide B2)
- IFNAR1 (interferon alpha and beta receptor subunit 1)
- ZNF320 (zinc finger protein 320)
- PML (PML nuclear body scaffold)
- TMEM51 (transmembrane protein 51)
- STAT2 (signal transducer and activator of transcription 2)
- STRADB (STE20 related adaptor beta)
- ACSS1 (acyl-CoA synthetase short chain family member 1)
- ALG1 (ALG1 chitobiosyldiphosphodolichol beta-mannosyltransferase)
- ZSCAN22 (zinc finger and SCAN domain containing 22)
- ABCB9 (ATP binding cassette subfamily B member 9)
- CDCA7 (cell division cycle associated 7)
- OGFR (opioid growth factor receptor)
- MRPL40 (mitochondrial ribosomal protein L40)
- PRR13 (proline rich 13)
- PTGFR (prostaglandin F receptor)
- PLIN3 (perilipin 3)
- TRIM62 (tripartite motif containing 62)
- MARVELD3 (MARVEL domain containing 3)
- KLHL23 (kelch like family member 23)
- ZNF662 (zinc finger protein 662)
- LAMTOR3 (late endosomal/lysosomal adaptor, MAPK and MTOR activator 3)
- SLC6A20 (solute carrier family 6 member 20)
- PPIL6 (peptidylprolyl isomerase like 6)
- KCTD2 (potassium channel tetramerization domain containing 2)
- INAVA (innate immunity activator)
- SNRPD3 (small nuclear ribonucleoprotein D3 polypeptide)
- VRK1 (VRK serine/threonine kinase 1)
- MALSU1 (mitochondrial assembly of ribosomal large subunit 1)
- UGDH (UDP-glucose 6-dehydrogenase)
- MAP7 (microtubule associated protein 7)
- ZNF346 (zinc finger protein 346)
- MED9 (mediator complex subunit 9)
- ADAMTS6 (ADAM metallopeptidase with thrombospondin type 1 motif 6)
- PCK2 (phosphoenolpyruvate carboxykinase 2, mitochondrial)
- GYG2 (glycogenin 2)
- SLC4A1 (solute carrier family 4 member 1 (Diego blood group))
- FGF11 (fibroblast growth factor 11)
- SHROOM2 (shroom family member 2)
- PAPLN (papilin, proteoglycan like sulfated glycoprotein)
- CSRNP1 (cysteine and serine rich nuclear protein 1)
- PA2G4 (proliferation-associated 2G4)

Targets supported by Microarrays, PAR-CLIP (46):
ABCC3, AEN, ARHGEF7, ASB1, BNIP3L, C8orf33, CITED4, CTDSP1, CTNS, DNAJC5, DNM2, EDC3, FIZ1, HDDC3, IRF5, MAFG, MARK4, MED16, MICB, MRPL4, NF2, NFKBIA, NKD1, NSA2, PDLIM7,
PEDS1, PMM2, POMT2, PSME3, SCARB1, SH3GL1, SLC29A4, SPSB1, SUMO3, TAPBP, TBC1D16, THOP1, TMEM94, TNFAIP3, TNIP2, TRAPPC4, TRIB3, VPS26C, WASF2, ZDHHC3, ZNF264

Targets supported by Microarrays, PAR-CLIP, qCLASH (10):
AGRN, SELENON, VAPB, BNIP1, MLXIP, R3HDM4, TGM2, SECISBP2, KHNYN, ZDHHC18

Targets supported by Microarrays, PAR-CLIP, qPCR (1):
RRM2

Targets supported by Microarrays, Western Blot, qPCR (1):
ARHGAP19

Targets supported by Microarrays, qCLASH (8):
- CASP2 (caspase 2)
- CPA4 (carboxypeptidase A4)
- GNPAT (glyceronephosphate O-acyltransferase)
- NECTIN2 (nectin cell adhesion molecule 2)
- NOTUM (notum, palmitoleoyl-protein carboxylesterase)
- SLC35D2 (solute carrier family 35 member D2)
- SNTB1 (syntrophin beta 1)
- VHL (von Hippel-Lindau tumor suppressor)

Targets supported by Microarrays, qPCR (5):
ZNF317, UBD, RANBP10, STX16, MCM10

Targets supported by PAR-CLIP (1215):
AAR2, ABCA1, ABCA7, ABCF3, ABI1, AC022137.3, ACAP3, ACBD5, ACER2, ACP7, ACSF2, ACTC1, ADRA2C, AEBP1, AFDN, AFG2B, AHCYL1, AHNAK, AHRR, AHSA1, AIFM2, AJM1, AKAP8, AKIRIN2, AKT1,
AKT1S1, ALAD, ALG12, ALKBH5, ALPI, AMER1, AMH, AMMECR1, AMOTL1, ANGEL2, ANKLE2, ANKRD11, ANKS1A, ANXA2, AOC3, AP1G2, AP1S1, AP2M1, APEX2, APOBEC3C, APOBEC3D, APOL6, APTX, AQP2, ARC,
ARF1, ARFGAP1, ARHGAP35, ARHGAP39, ARHGAP5, ARHGEF12, ARHGEF2, ARHGEF37, ARIH2, ARL17B, ARL5B, ARMC5, ARMC6, ARPC1A, ASB6, ASB8, ASL, ASPH, ASS1, ASXL2, ASZ1, ATF2, ATG13, ATG5, ATIC,
ATL2, ATP11A, ATP2A3, ATP2C1, ATP5IF1, ATP6V1F, ATP8B1, ATXN1L, ATXN7-1, AURKAIP1, AVEN, B3GALNT2, B3GALT6, B3GNT5, BABAM2, BACH1, BAHCC1, BBC3, BBS7, BCAP29, BCAR3, BCL11B, BCL7C, BCL9L, BCORL1,
BICD2, BLOC1S3, BMP8B, BMPR1A, BRD8, BRINP3, BRK1, BRMS1, BRPF1, BRSK1, BTBD19, BTBD7, BTNL8, BUB1, BUB3, C19orf44, C19orf48P, C1orf52, C1RL, C22orf46P, C6orf132, C6orf89, C8orf58, CABIN1, CACNA1H,
CALCOCO1, CAMSAP2, CAMSAP3, CAP1, CAPN7, CARD11, CARD9, CARHSP1, CASKIN2, CASP6, CAV2, CBL, CBS, CBX3, CCDC12, CCDC127, CCDC69, CCDC85B, CCL24, CCNO, CCNT1, CCT5, CD274, CD4, CD74,
CD9, CDC37, CDC42, CDC42SE1, CDCA4, CDH3, CDK10, CDK2, CDK2AP2, CEBPZ, CENATAC, CEP19, CEP250, CEP41, CEP85L, CES2, CFAP46, CFL1, CFLAR, CGN, CHAF1A, CHAMP1, CHD1L, CHD3, CHD7,
CHERP, CHML, CHMP1A, CHMP2B, CHMP4B, CHP1, CHST15, CHST3, CHST4, CHTOP, CIDEB, CIZ1, CKAP2L, CKAP4, CKB, CLASRP, CLDN4, CLIP2, CLK3, CLN6, CLSPN, CLTA, CLTC, CLUH, CNN1,
CNOT12, CNOT3, CNST, CNTROB, COG5, COG8, COL18A1, COL6A3, COPS7B, COX11, COX5B, CPEB4, CPOX, CPSF7, CRABP2, CRAMP1, CRAT, CREBBP, CRELD1, CRK, CRNKL1, CRTC3, CRYZ, CSAD, CSTB,
CSTF2T, CSTPP1, CTDSPL2, CTNNA1, CTSC, CUEDC2, CXADR, CYBC1, CYC1, CYLD, CYP1B1, CYP24A1, CYP26B1, CYTH1, CYTH3, DAZAP2, DCAF7, DCAF8, DCBLD1, DCTN4, DCUN1D1, DDA1, DDR1, DDR2, DDX24,
DDX39A, DDX39B, DDX5, DEDD2, DEGS1, DENND5A, DESI1, DGCR8, DGKH, DHX33, DHX34, DIAPH3, DIDO1, DLL3, DLX2, DMAP1, DNAH11, DNAJA1, DNAJB5, DNAJC17, DNAJC21, DNAJC9, DNASE2, DNHD1, DNMBP,
DNTTIP1, DNTTIP2, DOK4, DONSON, DPP7, DPP8, DSE, DTNBP1, DUSP1, DUSP4, EAF1, EAPP, EARS2, EEF2KMT, EGFL7, EGLN1, EHD4, EIF2AK3, EIF2S2, EIF3D, EIF3I, EIF3J, EIF3M, EIF5, ELF1,
ELMO2, ELP5, EMC6, EN1, ENAH, ENO1, ENSA, ENSG00000204422, ENSG00000248751, ENSG00000255730, ENSG00000284292, ENTPD1, EPB41, EPC2, EPHA1, EPHB4, EPPK1, EPS15L1, EPS8L1, ERCC2, ERVK3-1, ESRRA, ESRRB, EVPL, EWSR1,
EXD2, EXOC7, FADD, FAM107B, FAM20C, FAM222A, FAM53B, FAM53C, FANCD2, FARSA, FAS, FBLN1, FBN2, FBRS, FBXL14, FBXO11, FBXO33, FBXO44, FBXW2, FCF1, FDX1, FEM1A, FHIP2A, FHL3, FHOD1,
FIBCD1, FKBP4, FKRP, FLAD1, FLCN, FMR1, FNIP2, FOSB, FOXN3, FOXP4, FOXRED1, FRAS1, FST, FTSJ3, FUBP1, FYRD1, FZD3, FZD8, FZR1, GANAB, GBP2, GCC1, GDA, GDAP2, GDF11,
GDI2, GEMIN7, GET1, GINS1, GINS4, GIPC1, GLB1, GLIS3, GLRX2, GLT8D1, GLUL, GMPPB, GMPS, GNA12, GNAT1, GNB1, GNB2, GNL1, GNPDA1, GNPTAB, GOLGA4, GOLGA5, GPANK1, GPATCH11, GPATCH3,
GPBP1, GPI, GPR108, GPR156, GPR161, GPR35, GPSM1, GPSM3, GRHPR, GRIN2D, GRK3, GRM6, GRWD1, GSS, GTF2A2, GTPBP2, GTPBP4, GUCA1B, GUK1, GZMB, H2AC11, H2AC12, H2AC14, H2AC21, H2AC6,
H2AC8, H2AZ1, H3C12, HACL2, HADH, HADHB, HAPSTR1, HAT1, HAUS3, HCLS1, HDAC7, HDGF, HDIP1, HELZ2, HIST1H3B, HJURP, HKDC1, HMG20B, HMGA1, HNRNPA0, HNRNPC, HNRNPF, HNRNPH1, HNRNPK, HNRNPL,
HOXA13, HOXA5, HOXB6, HPSE, HS1BP3, HS3ST3B1, HSF1, HSPA1B, HSPA5, HSPB1, HSPBP1, HSPH1, HTATSF1, HTRA2, HUS1, IFI27, IFIT5, IFT46, IGF2, IGF2BP1, IGF2BP2, IGF2R, IGFBP4, IGFLR1, IGSF9,
IL10RB, IL1B, IL21R, IL2RB, ILF3, ILK, INKA2, INO80, INPP1, INPPL1, INSM2, INTS2, INTS6, IRAK1, IRAK4, IRF1, IRX4, ISM2, IST1, ISYNA1, ITCH, ITFG1, ITGA3, ITGB1, ITIH1,
ITPRIP, JAG2, JCAD, JPT1, KANSL1, KAZN, KCMF1, KCNJ2, KCNMB1, KCNQ1, KCNQ2, KHDC1, KIAA0930, KIAA1217, KIAA1328, KIAA1671, KIF18A, KIF18B, KIF22, KIF5B, KIF7, KLC4, KLF3, KLF5, KLHL14,
KLHL17, KLHL2, KLHL20, KLHL21, KLHL25, KLHL3, KLHL42, KLHL9, KMT2E, KPNA4, KRT8, KRT85, KTN1, LAD1, LAMA5, LAMC1, LAMP2, LAP3, LATS2, LCA5, LDB1, LDLR, LEFTY1, LEFTY2, LEPROTL1,
LETM1, LGALS1, LGR6, LIG4, LILRB1, LIMD1, LMNA, LMX1B, LONP2, LPAR6, LPO, LRP5, LRP6, LRP8, LRRC8A, LRRC8B, LZTS2, MAFK, MAGEA11, MAGEB2, MANEAL, MAP3K11, MAP3K3, MAP3K6, MAP7D2,
MAPK8IP1, MAPK9, MARCHF5, MARK2, MARVELD1, MAST1, MAVS, MAX, MAZ, MBD1, MBNL1, MCL1, MCM2, MCRS1, MDGA2, MDH2, MDM2, MECP2, MED10, MED25, MED6, MEGF8, MEPCE, MET, METTL13,
METTL21A, METTL3, METTL9, MFAP1, MFAP3L, MFN1, MICALL1, MINDY2, MIOS, MISP, MKI67, MKLN1, MKNK1, MMD, MMP15, MOB1A, MORC3, MOSMO, MPPE1, MRPL10, MRPL37, MRPL52, MRPL54, MRPL58, MRPS10,
MRPS12, MRPS16, MRPS17, MRPS18B, MRTFA, MSANTD7, MSL2, MTERF1, MTMR7, MTRNR2L11, MUC20, MX2, MYBPC1, MYBPC3, MYEOV, MYH10, MYH8, MYL12A, MZF1, NAA25, NACC1, NAIF1, NBEAL2, NCAPG, NCAPG2,
NCAPH2, NCBP1, NCBP2AS2, NDE1, NDFIP2, NDUFA6, NDUFAF6, NDUFB11, NDUFS3, NECTIN1, NEDD8, NEK1, NELFA, NELFE, NEURL1B, NFATC1, NFKB2, NFKBIB, NFYC, NHLRC3, NKTR, NKX6-1, NLRP2, NLRX1, NMUR2,
NOLC1, NONO, NOP14, NOP2, NOTCH4, NPM1, NPR2, NR2F2, NR4A1, NR5A2, NRAS, NRDE2, NRF1, NSD3, NSMCE2, NSMCE3, NSMF, NT5DC3, NTSR1, NUCLEOLIN, NUDC, NUDCD1, NUDT19, NUDT22, NUP62,
NUP93, NUSAP1, NXF1, NXPE3, ODC1, ODR4, OGFOD2, OLFML3, OMA1, ORMDL2, ORMDL3, OSBP2, OSBPL11, OSGIN1, OSTF1, OVOL1, OXA1L, P4HB, PABIR1, PABIR2, PAFAH1B2, PAG1, PALD1, PALS1, PAMR1,
PANK4, PAPOLA, PARD6B, PARG, PARN, PARP1, PARVB, PATJ, PCDH10, PCDHA9, PCGF1, PCOLCE, PCYT2, PDGFA, PDIA3, PDP1, PDP2, PDS5A, PER1, PES1, PEX5, PFDN2, PFN2, PGRMC1, PGRMC2,
PGS1, PHGDH, PHRF1, PIK3AP1, PIK3C2G, PIK3R2, PIP5K1A, PISD, PITX2, PKM, PKMYT1, PKN3, PKP1, PKP3, PKP4, PLA2G12A, PLAG1, PLCD1, PLCD3, PLCL2, PLEKHA4, PLEKHB2, PLPPR2, PLXNB2, PNKD,
PNP, PNPLA2, PODXL, POFUT3, POLD2, POLD3, POLR1D, POLR2A, POLR2H, POLR3F, POM121C, POMGNT1, POP7, POU2AF1, POU2F2, PPIF, PPIP5K2, PPP1CA, PPP1R13L, PPP1R16A, PPP1R18, PPP1R3D, PPP4R3A, PPWD1, PRAME,
PRCC, PRDX1, PREP, PRMT1, PRPF31, PRPS1, PRR14, PRR5-ARHGAP8, PRRC2B, PRRG1, PSMB5, PSMB6, PSMD12, PSMD5, PSMD8, PSME1, PSPC1, PTBP1, PTDSS2, PTMA, PTMS, PTPN22, PTPRA, PXDN, PYCR1,
PYGL, RAB20, RAB30, RAB35, RAB3B, RAB3IL1, RAB8A, RABEP1, RAD9A, RAI1, RALBP1, RALGDS, RAN, RAP1GAP2, RASGRF1, RASIP1, RBBP5, RBBP7, RBL1, RBM22, RBM26, RBM33, RBM6, RBMS1, RBP1,
RCC1L, RCC2, RCN2, RCSD1, RECQL4, REPIN1, RERE, REST, RFT1, RGL2, RHBDD1, RHBDF2, RHOA, RHOC, RHOF, RHOT1, RIOX1, RIPK1, RIPOR1, RMDN3, RMND5A, RNF111, RNF123, RNF135, RNF168,
RNF170, RNF220, RNF43, RNF44, RNPEPL1, RNPS1, RPAP1, RPF1, RPL11, RPL13, RPL19, RPL27A, RPL28, RPL3, RPL32, RPL36, RPL4, RPL6, RPS3, RPS6KA4, RRAGA, RRP12, RTL6, RTN4, RTN4RL2,
S100A11, S100A16, SACK1G, SAMD12, SAR1A, SAR1B, SARS2, SATB1, SAV1, SBF1, SCAMP5, SCO1, SCRN1, SCYL1, SDC1, SDE2, SDF4, SDR42E1, SEC22C, SECTM1, SELENOI, SELENOK, SELPLG, SEMA4C, SEPTIN2,
SEPTIN6, SERINC5, SERP1, SERPINB7, SERTAD1, SERTAD2, SETD6, SETD7, SF3A2, SF3B5, SGO2, SH2B3, SH2D4A, SH3KBP1, SHANK3, SHCBP1, SIAH1, SIDT2, SIGIRR, SIPA1, SIPA1L1, SIPA1L3, SIRT7, SKA3, SKI,
SLAMF6, SLC12A7, SLC12A9, SLC16A1, SLC17A9, SLC19A1, SLC25A17, SLC25A28, SLC25A39, SLC25A42, SLC29A1, SLC30A1, SLC30A5, SLC33A2, SLC35H1, SLC37A4, SLC39A11, SLC39A9, SLC45A4, SLC4A1AP, SLC4A3, SLC52A1, SLC6A5, SLC6A6, SLC6A9,
SLC9A3, SLC9D1, SMARCE1, SMG5, SMG6, SMIM32, SMIM7, SMTN, SMUG1, SMURF1, SMYD4, SMYD5, SNAI1, SND1, SNRNP200, SNRNP70, SNU13, SOD2, SOWAHB, SOX4, SP2, SPTY2D1, SQSTM1, SREK1IP1, SRF,
SRI, SRM, SRP72, SRSF1, SSR1, ST14, ST3GAL3, ST6GALNAC4, STAU1, STIP1, STK11, STK17A, STK17B, STK32C, STK4, STMN1, STMN3, STN1, STXBP2, SUB1, SUCLA2, SUGP2, SULF2, SULT4A1, SURF4,
SYBU, SYMPK, SYNCRIP, SYNGR2, SYS1, SZRD1, TAB2, TACC3, TADA2B, TADA3, TAF1C, TAF3, TAOK2, TASOR2, TBC1D12, TBCD, TBL3, TCF12, TCF20, TCF3, TCF7L1, TCIRG1, TDP1, TEAD4, TENT5A,
TEX261, TFCP2, TFDP1, TGFA, TGOLN2, THAP1, THAP4, THBS4, THRAP3, THSD7B, TIMMDC1, TIMP1, TINAGL1, TK1, TLE3, TLK2, TM6SF2, TMCC2, TMED2, TMED7, TMEM101, TMEM102, TMEM170A, TMEM205, TMEM25,
TMEM259, TMEM70, TMEM79, TMEM9, TMEM97, TMOD2, TMPO, TMSB10, TMTC3, TMUB2, TMX1, TNFAIP1, TNFRSF10B, TNFRSF17, TNFSF12-TNFSF13, TNK1, TNKS, TNNT1, TNRC6A, TOB1, TOB2, TOE1, TONSL, TP53RK, TP63,
TPT1, TRAF3, TRAIP, TRAK1, TRAPPC10, TRIM25, TRIM27, TRIM58, TRIM8, TRIP10, TRIR, TRMT1, TRMT2A, TRMT61B, TSC22D4, TSPYL1, TTC7B, TTLL12, TTLL5, TUBA1C, TUBB, TUBB2A, TUBB6, TXN2, TXNL1,
TXNL4A, TXNRD1, TYK2, UAP1L1, UBALD2, UBAP2, UBE2G1, UBE2J2, UBE2Q1, UBQLN4, UBXN1, UFSP2, UGP2, UNC119, USF1, USP1, USP39, UST, UTP18, UVSSA, VCL, VGLL4, VKORC1L1, VMA21, VPS26A,
VPS33A, VPS37B, VSNL1, WDFY1, WDR46, WDR55, WDR74, WDR81, WDR82, WFS1, WNK4, WNT9A, XAB2, XYLB, YAP1, YIF1B, YIPF5, YKT6, YRDC, YTHDF3, YY1, ZBED11, ZBTB10, ZBTB24, ZBTB3,
ZC2HC1C, ZC3H12C, ZC3H13, ZC3HAV1L, ZFP3, ZFP36L1, ZFP36L2, ZFP64, ZFTA, ZFYVE21, ZFYVE9, ZHX3, ZIC2, ZMAT3, ZMYND15, ZNF207, ZNF217, ZNF267, ZNF3, ZNF426, ZNF431, ZNF512B, ZNF525, ZNF526, ZNF551,
ZNF552, ZNF574, ZNF598, ZNF611, ZNF629, ZNF641, ZNF655, ZNF692, ZNF710, ZNF721, ZNF791, ZNF8, ZNRF3, ZSWIM1, ZSWIM4

Targets supported by PAR-CLIP, Western Blot, qCLASH (1):
- HMOX1 (heme oxygenase 1)

Targets supported by PAR-CLIP, Western Blot, qPCR (1):
- PCNA (proliferating cell nuclear antigen)

Targets supported by PAR-CLIP, qCLASH (99):
ABCF2, ABLIM3, ADGRE5, ANKRD13D, AP2S1, ARIH1, ATXN7L2, CBX2, CBX6, CCNF, CDCA2, COA7, COPS3, CPSF1, CUX1, DNPEP, DPM2, EEF2, EIF1, ENSG00000286235, ENTPD7, EREG, ERGIC3, FAM161A, FLII,
FN3KRP, FOSL2, FOXD1, GAPDH, GRK2, GRPEL2, HM13, HSPA9, ICMT, ITGB4, KATNIP, KIFC1, LAMTOR1, LOC112694756, LRCH1, MAN1A1, MAP2K7, MIA2, MKNK2, MOCS3, MT-CO2, MT-ND3, MTAP, NAA15, NEMP2,
NFIC, NOP10, NR2F6, NUP54, PAN3, PDPR, PGAM5, PHLDA1, PIM3, PITPNM3, PLP2, POLR1B, PPP1R15B, PPRC1, PRPF19, PTOV1, PTPA, QSOX1, RBFOX2, RBM42, RPL5, RPLP1, RPS6, RRM2B, RTL8C,
SCAMP2, SCRIB, SF3B2, SIK1, SLC20A1, SLC25A3, SLC39A4, TEDC2, TEPSIN, TES, TIMM50, TM9SF3, TMED8, TMEM184C, TNFSF9, TOLLIP, TRIM28, UBE3C, USP48, WAC, WDR13, XPNPEP3, ZNF496, ZNF778

Targets supported by Western Blot (1):
DHFRP1

Targets supported by Western Blot, qPCR (1):
- CHEK1 (checkpoint kinase 1)

Targets supported by qCLASH (270):
AATF ABHD10 ACADSB ACER3 ADAM12 ADSS2 AGFG1 AGL AGPAT5 AIG1 AK4 ALDH7A1 ALG3 ANKRD33B ANP32E AP4B1 AP5B1 ARL2 ARL8A ARMC10 ATAD5 ATG12 ATG2B ATG4D ATP5F1E
ATP6V0C ATXN7L3B BCAP31 BTG1 CAPN2 CCDC15 CCDC50 CCDC97 CEP57 CFAP298 CIP2A CLIC4 CLPTM1L CNKSR3 COPS2 COPS6 CTAGE8 CTSA CUTA CXCL5 CYP4F11 DAD1 DCDC2C DDX56 DECR1
DEGS2 DYNC1LI2 DYSF EEF1AKMT4 EHMT2 EIF2B4 EIF3A EIF3L ENSG00000255663 ENSG00000257341 ENSG00000268173 ENSG00000268400 ENSG00000269547 ESYT2 EXOSC1 F2R F8A1 F8A2 FAF1 FBXO21 FITM2 FKBP14 FMC1-LUC7L2 FRMD8 FSCN1
FUBP3 GALNT7 GIT2 GLMP GMPPA GNA11 GNA13 GNAI3 GNAS GOLGA6C GOLGA8K GOLGA8S GOSR1 GOT2 GPX1 GSK3B GSR H1-2 H4C1 HEATR1 HELB HGH1 HGSNAT HIBADH HMGN2
HNRNPA3 HRK HSP90AA1 HSPA8 IFT57 IGFBP7 IGFN1 ING2 INTS4 IPO9 IRAK2 IREB2 ITGB3 JUNB KANSL2 KBTBD7 KCNMB4 KDELR3 KLHDC4 LAMP1 LRP12 LRPAP1 LRRK1 LTBR LTO1
MAK16 MAP2K1 MAP2K2 MAP3K21 MAP4K2 MATN3 MCFD2 MCU MDH1 MED14 MED15 MEMO1 MORC4 MRPS15 MSH3 MT-ATP6 MT-ATP8 MT-CYB MT-ND1 MT-ND2 MT-ND4L MT-ND6 MT2A MTCL1 MTMR10
MTMR14 MTR MXRA8 MYEF2 NAT9 NDC1 NDUFA9 NFS1 NMT2 NSUN2 NUDT16L1 OCRL PAICS PAPPA PAX8 PDHB PEDS1-UBE2V1 PFDN1 PGAM1 PHAF1 PHLDA3 PITPNA PITPNM1 PLXNB3 POGLUT3
PPIAL4A PPP1CC PPP4R1 PREB PRKAB1 PRPS2 PRR16 PSAP PSMD10 PUF60 PYROXD2 RARS1 RBM15 RBPMS RGPD5 RGPD6 RHEB RNF114 RPL14 RPL23 RPL29 RPS19BP1 RPS2 RPS28 RSPO3
RTKN2 SCAMP1 SCLY SEC14L2 SEPTIN9 SERINC3 SKP2 SLC50A1 SLC9A8 SLIT2 SMARCA1 SMU1 SNAPC4 SNX30 SORD SPNS2 SRPRA SSBP3 STK32B STT3B SYDE1 TAF4 TAF6 TARS1 TATDN2
TEFM TICRR TIMM13 TLE1 TM9SF2 TMC4 TMED10 TMEM129 TPRG1L TRAPPC1 TRIP13 TRMT112 TSN TYSND1 UBE2D4 UBE2S UBTD1 ULK1 UNC13D UNC93B1 URM1 USO1 USP15 USP38 UTP25
UXS1 VEZF1 VIM VPS37A VSIG1 XKR4 XRCC6 ZBTB41 ZC3H12A ZC3H15 ZDHHC8 ZFTRAF1 ZMAT2 ZNF107 ZNF26 ZNF282 ZNF335 ZNF414 ZNF460 ZYX

Targets supported by qCLASH, qPCR (1):
- E2F1 (E2F transcription factor 1)

Targets supported by qPCR (1):
UBC
